GO0010574 regulation of vascular endothelial growth factor production
Mus musculus, miEAA, miRWalk GO mature

microRNAs (5):
mmu-miR-9-5p, mmu-miR-181a-5p, mmu-miR-142a-3p, mmu-miR-122-5p, mmu-miR-223-3p
